Organism: Rattus norvegicus
Source: Alliance of Genome Resources disease annotations
Evidence codes: IEA electronic annotation

Associated genes (1):
- Sin3a (SIN3 transcription regulator family member A): implicated via orthology, IEA based on SIN3A (Hsa)

Disease: Witteveen-Kolk syndrome
An autosomal dominant intellectual developmental disorder characterized by distinctive facial features, microcephaly, short stature, and mildly impaired intellectual development with delayed cognitive and motor development and subtle anomalies on MRI-brain imaging that has material basis in heterozygous mutation in the SIN3A gene on chromosome 15q24.
Identifier: DOID:0070803
Synonyms: SIN3A-RELATED DISORDERS; WITKOS
Parent terms: is a autosomal dominant intellectual developmental disorder
